microRNA set: Macroglobulinemia
Species: Homo sapiens
Database: miEAA, HMDD precursor

microRNAs (1):
- hsa-mir-320a
